# Daudi

Organism: Homo sapiens
Source: Harmonizome dataset Sanger Dependency Map Cancer Cell Line Proteomics
Set type: cell line
Association: gene-cell line associations by differential expression of genes across cell lines
Measurement: protein expression by mass spectrometry

Higher abundance (98):
SEC24A NSL1 GCAT SPATS2 DPY30 MAD2L1 RPL34 RPS5 ANKS1B DCK RPS13 ERLEC1 CAD MANF SIRT1 DESI1 NTF3 PREP PUS7 PPID RPL15 NELFE ELP3 PEX5 NT5C
UCHL5 PSMD1 GNE RPL11 SAMHD1 RPS15A DHRS1 SMYD5 CDV3 LAP3 EIF1AD PALS1 ETF1 NLGN1 MECR ITPA DYNLL2 CNOT11 UNC119B GLCCI1 IDE NVL KCP EIF2B4 RPS7
CDCA3 ALAD PGAM2 DHX57 MEMO1 SEL1L BIRC6 SYVN1 CPT1A SRSF5 WFS1 DNAJC2 ADA USP19 PNO1 SHMT1 IFRD2 RPS10P5 PSMB4 KLHL40 ITGB5 DRG1 TIMM10B SDF2L1 REXO2
GSDMA AHCYL2 GUSB RPIA METTL16 EP400 ISG15 CSK SPAST CCDC71 CRADD ARHGEF12 COQ6 CRELD2 CROCC ISG20 TRPV2 PLK1 C1orf35 RPL36A ABCF2 RPS9 NAPSA

Lower abundance (99):
- RTN4IP1 (reticulon 4 interacting protein 1)
- PPP1R10 (protein phosphatase 1 regulatory subunit 10)
- TMEM230 (transmembrane protein 230)
- MYO1D (myosin ID)
- MRPS7 (mitochondrial ribosomal protein S7)
- LPP (LIM domain containing preferred translocation partner in lipoma)
- COX6C (cytochrome c oxidase subunit 6C)
- MRPS15 (mitochondrial ribosomal protein S15)
- MZT2B (mitotic spindle organizing protein 2B)
- TTC19 (tetratricopeptide repeat domain 19)
- STOML2 (stomatin like 2)
- MRPL20 (mitochondrial ribosomal protein L20)
- MRPS18B (mitochondrial ribosomal protein S18B)
- MRPL45 (mitochondrial ribosomal protein L45)
- RNF114 (ring finger protein 114)
- NRAS (NRAS proto-oncogene, GTPase)
- DNAJA3 (DnaJ heat shock protein family (Hsp40) member A3)
- FUBP3 (far upstream element binding protein 3)
- PLP2 (proteolipid protein 2)
- SPTLC1 (serine palmitoyltransferase long chain base subunit 1)
- LMNA (lamin A/C)
- ACBD3 (acyl-CoA binding domain containing 3)
- MRPL23 (mitochondrial ribosomal protein L23)
- LAMP1 (lysosome associated membrane protein 1)
- UCHL1 (ubiquitin C-terminal hydrolase L1)
- ASMTL (acetylserotonin O-methyltransferase like)
- LMNB2 (lamin B2)
- RPS19BP1 (ribosomal protein S19 binding protein 1)
- MRPL54 (mitochondrial ribosomal protein L54)
- TIMMDC1 (translocase of inner mitochondrial membrane domain containing 1)
- MRPS2 (mitochondrial ribosomal protein S2)
- MRPL16 (mitochondrial ribosomal protein L16)
- DARS2 (aspartyl-tRNA synthetase 2, mitochondrial)
- VMA12 (vacuolar ATPase assembly factor VMA12)
- SLC25A24 (solute carrier family 25 member 24)
- NDUFAF3 (NADH:ubiquinone oxidoreductase complex assembly factor 3)
- STAU2 (staufen double-stranded RNA binding protein 2)
- ACAT1 (acetyl-CoA acetyltransferase 1)
- SARS2 (seryl-tRNA synthetase 2, mitochondrial)
- SCCPDH (saccharopine dehydrogenase (putative))
- GOLIM4 (golgi integral membrane protein 4)
- LOC105371745
- HEXA (hexosaminidase subunit alpha)
- STARD9 (StAR related lipid transfer domain containing 9)
- MGAT2 (alpha-1,6-mannosyl-glycoprotein 2-beta-N-acetylglucosaminyltransferase)
- COX7A2 (cytochrome c oxidase subunit 7A2)
- ASAP1 (ArfGAP with SH3 domain, ankyrin repeat and PH domain 1)
- COX5B (cytochrome c oxidase subunit 5B)
- LIMA1 (LIM domain and actin binding 1)
- COX6B1 (cytochrome c oxidase subunit 6B1)
- MRPS26 (mitochondrial ribosomal protein S26)
- CHST9 (carbohydrate sulfotransferase 9)
- MAN2C1 (mannosidase alpha class 2C member 1)
- ADPGK (ADP dependent glucokinase)
- MPG (N-methylpurine DNA glycosylase)
- AARS2 (alanyl-tRNA synthetase 2, mitochondrial)
- NUMB (NUMB endocytic adaptor protein)
- NDUFB10 (NADH:ubiquinone oxidoreductase subunit B10)
- FAM177A1 (family with sequence similarity 177 member A1)
- HAUS4 (HAUS augmin like complex subunit 4)
- SAFB2 (scaffold attachment factor B2)
- ECI1 (enoyl-CoA delta isomerase 1)
- MBTD1 (mbt domain containing 1)
- RTN4 (reticulon 4)
- CFAP20 (cilia and flagella associated protein 20)
- NDUFB1 (NADH:ubiquinone oxidoreductase subunit B1)
- NOL7 (nucleolar protein 7)
- MYO1G (myosin IG)
- NDUFB2 (NADH:ubiquinone oxidoreductase subunit B2)
- CUX1 (cut like homeobox 1)
- NDUFA13 (NADH:ubiquinone oxidoreductase subunit A13)
- NDUFA5 (NADH:ubiquinone oxidoreductase subunit A5)
- SUMF2 (sulfatase modifying factor 2)
- MRPS6 (mitochondrial ribosomal protein S6)
- ILF3 (interleukin enhancer binding factor 3)
- PAK1IP1 (PAK1 interacting protein 1)
- PLCB3 (phospholipase C beta 3)
- WNT9A (Wnt family member 9A)
- ATAD3A (ATPase family AAA domain containing 3A)
- PRKCSH (PRKCSH beta subunit of glucosidase II)
- NDUFB4 (NADH:ubiquinone oxidoreductase subunit B4)
- ESYT1 (extended synaptotagmin 1)
- ZCCHC3 (zinc finger CCHC-type containing 3)
- COX4I1 (cytochrome c oxidase subunit 4I1)
- TBC1D4 (TBC1 domain family member 4)
- NUP133 (nucleoporin 133)
- APOB (apolipoprotein B)
- CENPC (centromere protein C)
- ARF6 (ARF GTPase 6)
- MRPL49 (mitochondrial ribosomal protein L49)
- NUP37 (nucleoporin 37)
- RALYL (RALY RNA binding protein like)
- RALY (RALY heterogeneous nuclear ribonucleoprotein)
- ARFGAP3 (ARF GTPase activating protein 3)
- RAP2C (RAP2C, member of RAS oncogene family)
- MRPL4 (mitochondrial ribosomal protein L4)
- GTPBP3 (GTP binding protein 3, mitochondrial)
- NDUFA2 (NADH:ubiquinone oxidoreductase subunit A2)
- NDUFS8 (NADH:ubiquinone oxidoreductase core subunit S8)

Link: https://cellmodelpassports.sanger.ac.uk/passports/SIDM00845
